FIZ1 (FLT3 interacting zinc finger 1)
Homo sapiens, ChEA3 tissue library, brain

Content: genes co-expressed with the factor in samples of this tissue

Co-expressed genes (300):
OPRPN, SCGB2A2, BTBD10, NUTM2HP, KRT2, TULP3, RP11-1012A1.4, ARL6IP5, AC017035.2, RPS3AP33, RP11-456N14.6, PNMA6A, CUL7, NUTM2G, NPM1P11, MBTD1, RP11-445J14.1, RASA4, ZNF358, ADAM3B, C19orf12, GSK3A, CIC, BCL2L13, RP11-451F14.1,
PLEKHM2, CTXN1, ULK1, SAP25, FKBP8, ATN1, TNK2, SCRT1, CACNG7, DCAF13, PALM, TLE5, PSMF1, ZNF362, USF2, AGAP3, BTBD2, SCAF1, DVL1, CLPTM1, MTSS2, ABHD8, IRF2BP1, CENPB, ELK1,
TBKBP1, LRRC4B, TPM4P1, USP20, MAP3K10, PIP5K1C, ATP6V0C, ASPNAT, GNA11, MT-ND1, TMEM94, GRINA, PIANP, UBALD1, AJM1, PTPA, ZNF865, PRR36, TMEM132A, OR1L6, PTPN23, PRRC2A, NYAP1, PRR12, DYNLL2,
INTS9, SSBP3, PPP1R12C, TMEM240, ADGRL1, GNAS, GDI1, NLGN2, PDZD4, NR1D1, CADM4, ITPK1, MAPK3, SYMPK, ARHGDIA, BRSK1, NRXN2, KLC2, PPP1R9B, FZR1, ZC3H7B, ANAPC2, NKAPL, WBP2, FXYD1,
DGCR2, CTD-2179L22.1, SLC22A17, MT-ND3, HCN2, NACC1, GRK2, GNB1, ASPHD1, CDC42EP4, ZBTB47, CNIH2, CLIP3, ATXN2L, NSMF, SLC25A23, TTC9B, SELENOO, RAB11B, TNFSF12, HMGB1P37, MAZ, GIT1, CA11, AC009963.6,
LMTK3, FBXL16, CRTC1, CD81, CLIP2, APC2, ACAP3, CPLX1, SF1, CAMSAP3, SBF1, EEF1A2, YPEL3, TMEM259, NPDC1, DMPK, SAMD14, NAPA, PDXP, AC092106.1, PRR7, FBRS, TESK1, SFR1, ZMIZ2,
MAPK8IP1, PRRT1, GPR162, SF3A2, MRFAP1, SH3GLB2, FOXO4, RP4-569D19.5, ZACN, ARHGAP33, DIRAS1, STMN3, KCNJ4, RHBDL1, APLP1, RNF187, WIPI2, DNAJB2, DAB2IP, MLF2, PANX2, DLG4, EIF6, RAB26, ABHD17A,
RNF208, PPP2R5B, NGRN, LY6H, TMCC2, NRGN, CEP170B, PRRT2, KCNQ2, PSD, KCTD17, SYN1, CH507-9B2.3, BSG, GAS2L1, CARM1, SREBF2, RASD1, RP11-341D18.2, EPN1, VAMP2, GIPC1, JPH3, SPNS2, UBXN6,
RAI1, PRM3, CASKIN1, SCAMP5, ARMCX5, CBX7, ARF3, VSTM2L, MAFK, MEGF8, RNF167, AC255361.1, GNAO1, LRP3, INTS1, KCNC3, PRICKLE1, RP11-52B19.1, HDAC5, KIFC2, FASN, PCSK1N, CEND1, ST6GALNAC6, CTDSPL2,
SEPTIN5, NDOR1, MT-ND4L, APBB1, TMEM151B, NEURL1, CAMTA2, SUN2, RALGDS, TMEM59L, SNCB, MAPK11, NBL1, B4GAT1, ARHGEF17, MGAT3, RAB3A, NOG, IQSEC3, PITPNM1, PLPPR2, MAP1S, MAPRE3, MAPK8IP2, FAIM2,
ADAP1, IP6K1, ZER1, ADGRB2, B3GAT1, OLFM2, TFE3, DUSP8, CDK5R2, PRKAR1B, MAPK8IP3, PNPLA6, SLC25A5P2, ABTB1, SV2A, SLC32A1, GABRD, SHISA4, RP5-1187M17.10, CAPNS1, U2AF2, DMTN, JPH4, SLC17A7, IGSF8,
EIF4A1P8, ATXN7L3, PPP6R1, ATP6AP1, KCTD2, AQP10, SNN, NFIX, RP11-459A10.1, PRPF19, IQSEC1, KIF1C, SLC8A2, ARHGEF2, RUNDC3A, GDF1, ARHGDIG, PPDPF, GPR137, PKN1, LMTK1, BEGAIN, EVI5L, GOLGA7B, ARHGEF25
